# hereditary spherocytosis type 1

Organism: Xenopus laevis
Source: Alliance of Genome Resources disease annotations
Evidence codes: IEA electronic annotation

A hereditary spherocytosis that has material basis in an autosomal dominant mutation of the ANK1 gene on chromosome 8p11.21.

Associated genes (2):
- ank1.S (ankyrin 1 S homeolog): implicated via orthology, IEA based on ANK1 (Hsa)
- ank1.L (ankyrin 1 L homeolog): implicated via orthology, IEA based on ANK1 (Hsa)

Identifier: DOID:0110916
Synonyms: ANK1-RELATED CONDITION; ANK1-RELATED DISORDERS; hereditary spherocytosis 1; HS1; SPH; SPH1
Parent terms: is a autosomal dominant disease; is a autosomal recessive disease; is a hereditary spherocytosis
